# copper chaperone activity

Organism: Nakaseomyces glabratus CBS 138
Source: Gene Ontology annotations
Aspect: molecular function
Evidence codes: IEA electronic annotation

Directly binding to and delivering copper ions to a target protein.

Genes annotated directly (3):
- CAGL0B04367g: enables, IEA
- LYS7: enables, IEA
- CAGL0I04796g: enables, IEA

Identifier: GO:0016531
Synonyms: copper carrier activity
Parent terms: is a metallochaperone activity
